microRNA set: RASSF4
Species: Homo sapiens
Database: miEAA, NPInter mature

microRNAs (14):
hsa-miR-98-5p hsa-miR-103a-2-5p hsa-miR-30e-3p hsa-miR-107 hsa-miR-484 hsa-miR-30c-1-3p hsa-miR-30a-3p hsa-miR-764 hsa-miR-30b-3p hsa-miR-24-2-5p hsa-miR-379-3p hsa-miR-30d-3p hsa-miR-4269 hsa-miR-935
